AEBP1 (AE binding protein 1)
Homo sapiens, ChEA3 tissue library, heart

Content: genes co-expressed with the factor in samples of this tissue

Co-expressed genes (300):
MFAP4, FMOD, FBLN1, PACS1, STAT6, SSH3, BDH2, C1S, TADA3, TCEAL4, SUPT5H, BGN, ADAMTS10, MLLT1, RUSF1, RING1, OLFML3, EFEMP2, RARA, ANTXR1, SHFL, GRINA, ZNF580, GRN, FBLIM1,
ADGRA2, IDUA, RELA, CCS, ARHGAP1, FAM193B, SDF4, AP2A2, SFXN3, APBB3, TRIR, PBXIP1, HDAC7, LY6E, C1R, CDK9, RXRB, CIC, PRR14, RIC8A, CDC25B, LZTR1, CXCL12, CSRP1, GPX1,
EMILIN1, PODN, TMEM214, TBC1D9B, ZNF783, MARVELD1, SZRD1, PCED1A, IFITM3, DDR1, PLXNB2, SDC3, GNB2, CLSTN1, TEAD3, TRIM26, EIF3G, MYO9B, PLEKHA4, FBLN5, CLDN15, TUBG2, CTSK, MATN2, PIK3R2,
SGSH, GLT8D2, CDK5RAP3, KCTD17, PEPD, TMEM37, PDLIM7, CFH, ARHGAP23, EML3, SSR2, TTLL3, NADK, GDI1, KAT2A, ANAPC2, RAB7B, ARHGDIA, APH1A, BSDC1, MED15, ARSA, CLSTN3, SKI, CANT1,
TNK2, MAN2B1, VPS26B, DYNLRB1, GAA, TATDN2, SSC5D, CTDSP2, CSNK1D, SLC38A10, UBAC2, IP6K1, PCOLCE, MXRA8, CHD3, ARSI, C1orf198, MTMR11, FBXO7, SEC24C, LUM, STX10, SLC39A7, WASH2P, GNPTG,
UBTF, ZFPL1, GMPPA, HDAC10, TYK2, PTPN23, INO80E, MMP2, CD99, SART1, ZYX, STX5, SLC12A9, CHMP2A, PPM1M, CRTAP, PTTG1IP, PAF1, OSBPL7, MGAT4B, TRAF1, SELENOM, SULF2, GPAT4, CDC37,
PIP5K1C, CENPT, WBP1L, AGPAT1, TAX1BP3, SUMF2, USP20, RFNG, FTL, RBCK1, FAM50A, B3GAT3, SIRT7, AKT1S1, TMSB10, ABHD14B, CLCN7, AGAP3, FAM32A, TCEAL3, ARHGEF1, GIPC1, ARF5, LRP5, HPS1,
SYDE1, DAP, RBM22, GPX4, NUCB1, ZNF512B, PIAS3, B4GALT3, SCAF1, AKR1C3, MGP, SSU72, BOK, MSL1, AKAP17A, DXO, SNX33, FUCA1, PMM1, HARS1, TNS3, TESK1, GNG8, ATP13A1, CYB561D1,
CTSA, DDX42, FIBIN, KIFC2, GDF10, ERCC3, NRSN2, TPD52L2, NPEPL1, MUM1, CRTC1, INMT, PEF1, SPATA20, MBD1, IL17RE, NISCH, ROM1, LENG8, IFFO1, AAR2, TERF2IP, KDELR1, AUP1, CTDSP1,
GLIS2, MED29, WHRN, TMEM115, RPL29, LMF2, CDC42EP1, RNF216, PIK3IP1, STX16, SCAMP4, SEC13, SGCE, EXOC7, RETREG2, ASCC2, STING1, NFKBIL1, RAB33A, ACTA2, INF2, NAGK, HEBP1, EXOC3, IQCE,
SIDT2, CPXM2, DRG2, AP2M1, MRC2, RP4-800G7.2, DDX49, CCM2, GAK, TTYH3, C14orf132, SLIT3, MAPK7, CXXC1, MANBAL, ATP6AP1, MAPK3, CFB, SCAMP2, RAB24, TRIM3, CAMKK1, ARFIP2, ZCCHC24, GRB2,
GLMP, PNMA8B, GNL1, NCKIPSD, DCTD, NAGLU, SMG6, CHMP1A, DLG4, GALNS, LDB1, SORBS3, PGLS, NPR2, P3H3, FAAP100, TNFRSF1A, XPNPEP1, YKT6, SH2B1, MAP2K2, GALNT9, TNPO2, SSBP4, STAT2
